GO term: electron transport chain
Species: Canis lupus familiaris
Database: Gene Ontology annotations
Description: A process in which a series of electron carriers operate together to transfer electrons from donors to any of several different terminal electron acceptors.
Identifier: GO:0022900
Parent terms: is a generation of precursor metabolites and energy
Child terms with annotated genes: respiratory electron transport chain (98); P450-containing electron transport chain (2)
Aspect: biological process
Evidence codes: IBA biological aspect of ancestor; IEA electronic annotation

Genes annotated directly (1):
- ETFDH (electron transfer flavoprotein dehydrogenase): involved in, IEA; IBA

Genes annotated directly: involved in, IEA (11):
- A0A8I3NJN4
- COX2 (cytochrome c oxidase subunit II)
- DHRS2 (dehydrogenase/reductase 2)
- FDX1 (ferredoxin 1)
- FDX2 (ferredoxin 2)
- NDOR1 (NADPH dependent diflavin oxidoreductase 1)
- NDUFB3 (NADH:ubiquinone oxidoreductase subunit B3)
- NDUFS4 (NADH:ubiquinone oxidoreductase subunit S4)
- POR (cytochrome p450 oxidoreductase)
- SDHA (succinate dehydrogenase complex flavoprotein subunit A)
- WDR93 (WD repeat domain 93)

Further genes annotated to more specific terms (92):
A0A8I3MLJ4, A0A8I3MTJ4, A0A8I3N418, A0A8I3NKZ9, A0A8I3NMT8, A0A8I3NPM4, A0A8I3NVJ4, A0A8I3NWB8, A0A8I3P0U7, A0A8I3P4I3, A0A8I3P4W9, A0A8I3PDM7, A0A8I3PEL8, A0A8I3PI57, A0A8I3PRV7, A0A8I3PSZ0, A0A8I3PXU1, A0A8I3Q2Z9, A0A8I3Q4K5, A0A8I3Q7X5, A0A8I3RTM4, A0A8I3RUB0, A0A8I3S1H7, AIFM2, COA6,
COX4I1, COX4I2, COX5A, COX5B, COX6A2, COX7A1, COX7A2, COX7A2L, COX7B2, CYCS, CYTB, ETFA, ETFB, ETFRF1, F1PKU9, LOC100683076, LOC100684842, LOC100684983, LOC102151754, LOC102153059, LOC102155410, LOC106558390, LOC119863903, LOC119866674, LOC119868178,
LOC119876114, LOC477508, MT-CO1, MT-CO3, ND1, ND2, ND3, ND4, ND4L, ND5, ND6, NDUFA10, NDUFA11, NDUFA12, NDUFA5, NDUFA7, NDUFA8, NDUFAF1, NDUFB2, NDUFB6, NDUFB8, NDUFB9, NDUFC2, NDUFS1, NDUFS2,
NDUFS6, NDUFS7, NDUFS8, NDUFV1, NDUFV2, PINK1, PLEC, SDHAF2, SDHB, SDHC, SDHD, UQCC3, UQCR11, UQCRFS1, UQCRH, UQCRQ, VPS54
